Transcription factor: ZNF24 (zinc finger protein 24)
Organism: Homo sapiens
Source: ChEA3, ReMap ChIP-seq library
Content: genes near the strongest ChIP-seq peaks of the factor, merged over experiments

Putative targets (1445):
BHLHE40-AS1 BHLHE40 DDIT4-AS1 INO80C DDIT4 DLGAP1-AS2 DLGAP1-AS1 NFIC SULT2B1 ZNF24 ACTB TRIM41 MIR4420 MIR4638 LAPTM5 MIR3189 LRRC25 SCARB1 EPHA2 RNU6-927P MATN1 GDF15 MIR7846 TNFRSF1B XXYLT1-AS2
CXXC5-AS1 RN7SL36P CXXC5 LMO2 MIR6088 MYEOV PELATON MIR5188 TRIM7 FAM20B SELPLG ZMYND8 PTPRS PRELID2 TRIB3 UBC MATN1-AS1 COTL1 CITED4 SERPINH1 BBC3 LINC00870 TMEM119 RNU7-21P GTF3C5
LINC01270 ARHGEF19-AS1 MIR3137 SSBP4 KCNH2 ADAMTS14 MIR3190 SH2B3 CCDC26 LAMC3 HSPG2 NOS3 LINC00656 RNU6-761P RNA5SP478 MALAT1 ZNF396 AIF1L NOL4L S1PR4 SNORD96A CCDC9 SLC2A1-DT SLC2A1 HTRA3
NEAT1 LINC00885 LINC01993 SNORD95 KCNN4 GNG8 H4C8 BBLN MIR223 ANXA2R PTGIR SLC6A6 RHOG NCLN YES1 LINC01816 NBAS IER5 TRIB1 DNM1 EBI3 LINC02517 MIR3188 JUND ARL4A
DDR1-DT DDR1 CTF1 LINC01962 BCL7C NRSN2-AS1 RNU5F-1 CIZ1 LINC00963 ZC3HAV1 ACTL9 MIR762 RNU5D-1 ZNF683 ALDOA AIFM1 LINC01485 SPMIP3 RNY3 UCHL5 MIR4632 NRSN2 RAB33A RO60 MIR4309
TXNDC2 PPP4C IER2 STX10 RNY1 ALX4 GHET1 ARHGEF19 PTP4A2 FURIN FBXL18 WSCD2 MTCL2 RNU7-103P FBXO6 RNU7-107P UTP11 PPP1R15A SCARNA18B EHF MAD2L1BP TRERNA1 GTPBP2 RACK1 TLCD1
NEK8 LSM4 NFE2 COPZ1 RN7SL284P CLCN6 FHL3 CDC20 ATG9B SNORD4B TMC6 NR4A2 SNORD42A SLC26A9 C1orf167 PHF19 LIN28B LINC02323 CDKN2D SNORD4A ID3 NQO2 LINC01011 GLRX2 PLEKHA4
ST7 RN7SKP249 INAFM1 MACC1 IL40 PLOD1 FES ATP1A1-AS1 ST7-OT4 MTHFR SNORD42B ST7-AS1 ARID1A IQCN DUSP1 PIP5K1B GDF2 CDC73 TMC8 STIM1 LINC00880 CLIC1 MTFP1 PGPEP1 RNA5SP124
LINC01942 KRI1 RPL23A MSH5 ABCB8 MSH5-SAPCD1 PPP1R35 IRF2BP2 RN7SL63P RAP1GAP LITAF DDAH2 SDE2 MDS2 RAB34 LINC01819 H2BC13 PFKP SIGLEC6 H2AC13 BEST1 TBX6 MIR548AW SHFL H3C10
KIAA2013 SAMD1 RN7SL513P RN7SKP186 GFI1B KLHL36 RNF215 MIR4687 PCBP1-AS1 MIR101-2 CMKLR1 FTH1 MIR1207 RN7SL156P MIR6734 RTN4 RN7SL363P COX4I2 RNU6-564P RNU6-817P AP1M2 LINC01354 ZCWPW1 ZBTB35 FBXO2
MEPCE C19orf67 TSC1 TAL1 MPL FAM174B FUCA2 LCN2 SNAI1 RNY4P16 H2AC14 MIR1199 FAM222A CYRIB TMEM214 H2BC14 MAN2A2 EPOP FBXO44 GADD45A MISP3 C20orf203 EHD1 CMBL TJP3
ANGPTL4 RN7SL39P MIR5194 ZFP36L1 RNA5SP239 ERGIC1 SACK1A PIM1 EIF1 BCOR RNU5E-4P PPP1R14A HMGN4 RNU7-181P MIR6855 DOHH NTRAS CRYBG2 MGAT3 ELOVL1 LINC00881 NACC1 TRMT1 C5AR1 GNA15
MIR21 GDPD5 FIBCD1 ORM2 C19orf81 H3C2 H4C2 LRRC8B SMG9 MIR4736 MIR4734 LINGO1-AS1 RNU5E-1 PRTN3 LINC02543 H2AC4 TLCD3B RNU6-194P VILL NOL4L-DT HSP90AB1 RCC1 SNHG3 PROCA1 VAPA
BTN3A2 RNU6-1283P AURKB CRY1 PLPP7 KIF2C MIR4999 AMN1 LINC01344 SNORA73A FZR1 USP10 CRELD1 RCSD1 SMAD6 MIR612 PLA2G2C ARID3A HES1 RAB11B MIR192 HJV TH2LCRR PPP1R14B FCHO1
UBXN10 SNORA73B C20orf202 HBS1L MIR194-2 DLG5 RNU6-882P FOSB MIR4640 RANBP9 LYL1 RAB11B-AS1 SERPINB1 MIR3143 RBM38 UBE2I SDS FPR3 CRB2 RNU6-450P FLNC-AS1 LINGO1-AS2 H2AC12 ATP6V1F MIR4647
ZNF280A H4C11 KISS1R SMAD3 H2BC12 RNA5SP241 RBMX DLG5-AS1 EHD2 CAPN2 MIR5093 SYT3 PLCB3 SLC35B2 ZNF217 LIN28B-AS1 SDSL MIR145 IL17RC MIR142 TBL2 YPEL3 FRS3 ELF4 TLDC2
CLDN6 MLLT6 DHRS3 DCST1 DCST2 MIR4645 LINC02570 TFAP2A-AS1 PIP5K1C LY6G6C ADGRG3 PTGES2 PTGES2-DT LINC02912 LINC02036 RSPH9 TNFRSF12A TOMM6 CCND3 NAIF1 SLC25A25 MIR6504 SNORD61 PRICKLE4 SDC3
TFAP2A MIR194-2HG RNA5SP449 SLC25A37 DMBX1 RBCK1 TAF8 BTG2-DT BTG2 BACC1 SUSD1 LMNA RNASEK-C17orf49 TMEM92 NFKBIE RNASEK CDC37 ALOX12-AS1 HNRNPF SLC25A25-AS1 H1-2 LINC01234 LINC01778 HSD17B14 SPINT2
RNU6-510P NDUFB7 ZBTB17 LINC01762 SRXN1 RNU6-152P R3HDM4 IL4 E2F3-IT1 TMPRSS13 KLF9 H2AX ANGPTL6 IQGAP2 TSPOAP1 MAD2L2 LINC01971 DRAXIN H4C12 PI4KA LINC02037 FAM184A H2BC3 H3C3 CTSB
SF3A3 RN7SL149P MIR3193 MEX3A SNAP29 CDCP1 ZSCAN9 FAM78A H4C1 AGBL5 HEMGN PPP5D1P ID1 PRRT3-AS1 LINC02029 MRPL40 NUP214 MIR143 P2RY8 CALM3 CD22 SNORD3J FBXL19 CLDN9 SLC4A1
MPZL1 TMEM74B RNU7-169P THOC6 C2CD2L SPI1 FBXL19-AS1 PIGZ PPP1R13L ZFP36L2 RNU6-950P HCFC1R1 FAM43A STK40 ETFB MAST3 POLR1G H4C9 HMBS ANKRD9 ODC1 FGR MPIG6B GATA1 PRRT3
LINC02574 GMPR MIR1238 ICAM1 IGSF23 E2F2 PALM3 MAG RNU6-850P IER5L KLF6 H3C1 PROSER2-AS1 GBGT1 RNY4 ELANE LINC01126 ZBTB7B LINC02579 ZKSCAN3 MIR5584 MIR195 ZNF213-AS1 MIR6835 RNU6-1243P
MYL4 FPR1 TXNIP SNORA80B CYP4A22-AS1 G0S2 CLDND2 RBP3 LINC00853 GPR137 SLC30A2 TMSB4X RNU6-141P LSG1 MIR497 TPM4 ARRDC2 LSM10 ZNF692 MIR4692 CREB3L2 EGLN3-AS1 PDE4A SMIM29 NAGLU
RNU7-140P FKBP2 PAPPA-AS1 AZU1 SUPT4H1 ACOT11 ADAMTSL5 RALGDS MIR4519 SAPCD1 ADAM19 SAPCD1-AS1 SERPINB6 TMEM273 RN7SL326P MIR4418 OGFOD2 MIR762HG H2BC15 NPAS4 AKR1D1 LINC02868 MIR4505 DEXI PSAP
PCSK4 REEP6 HMGA1 IL1R1 ZSCAN31 AGBL5-AS1 TMEM151B IL12RB1 ARAP1 SUSD3 RNA5SP450 CLEC16A RNU6-881P CPEB4 C11orf24 LINC01855 COPG1 STARD10 LRRC71 ABALON ORM1 MIR6730 SHB RREB1 PDZK1IP1
SLC6A9 MAPKAPK3 STT3B LSM2 VARS1 H2AC15 SEPTIN5 RNU1-109P CD52 SHF LINC02048 UBXN11 CISH LY6G6D DPAGT1 IFT56 MAP3K8 ZCCHC2 ARL6IP4 PPAN-P2RY11 A1BG-AS1 RNU6-390P MIR497HG PPAN RNU6-1077P
RN7SL128P MIR4497 LINC01977 TRPV4 PEAR1 MIR1205 TSPOAP1-AS1 DNMT3B MIR6750 CELF5 FAM89A YJU2 NKG7 BYSL LAMB3 DDX1 MAZ MXRA8 KCTD14 MED20 ACTR3 MIR6779 BCAT2 MEIS2 RN7SL862P
PLPPR3 ABCB9 LY6G6E RN7SKP91 NCOA7 H1-1 GP1BB A1BG LINC01975 OST4 EMILIN1 RPS7 AK1 DCST1-AS1 KHK IL13 SLC44A2 NOL12 LINC00324 CLEC17A MIR6877 LINC01353 ZNF175 PGBD2 RAN
TFRC STAT5A C10orf105 ADGRE5 H2BC10 PRRT2 LINC00184 RN7SL443P HAMP MRPL35 PRCC H2AC11 GASAL1 AGBL5-IT1 ABT1 IFI35 SNORD105 RNU6-919P TENT5B HNRNPA1 TOP3B MRPL58 MIR765 LINC02139 CBX5
PPP1R18 H2BC11 CSF2 IL17RE TRAF4 NANOS3 MIR5196 MYO18A DNAJC6 RN7SL668P PDCD6IP MRPL27 EME1 FFAR1 BAD ACY1 ABHD14B LINC02288 STX2 PRAME MACO1 CFD WHRN RHCE HCG11
RNASEH1 HSPA1L MICALL2 LINC02901 CHCHD1 HS1BP3-IT1 LINC02026 RN7SL337P RNASEH1-DT MIR4672 PCGF3 MIR3128 TMEM245 HSPA1A AURKAIP1 CAP1 ABCA7 BORCS6 AP2S1 PAGR1 RNU6-560P MAP1S CAVIN2 PUM1 CRYBA1
KCNK4 VSIG10L UBALD2 VWA7 MRPL48 FBLIM1 MIR6806 YDJC RPL26L1 VAT1 H3C8 MGAT3-AS1 DDX59 BCL2L1 LGALS1 LINC00944 H2BC17 RNASEH2A RND2 NRM CD82 ZNF497 SLC29A2 KCNG4 H2AC17
IMMT SCYL1 H3C12 RNU4-27P PTGS1 BCL6B CLIP2 ADAM15 CA11 ESRRA CALU POFUT4 MIR4513 RNA5SP324 ANKRD24 LINC01267 RNY3P11 RNU4-25P ZKSCAN4 ASIC3 RNA5SP151 ISYNA1 RNU7-26P TENT5C C19orf25
RNA5SP473 FFAR3 UQCRHL RNA5SP433 CLEC11A THRSP LASP1NB SMURF1 RNU6-29P TRMT112 PRDX5 CCDC116 MIR6810 SNN PRDX2 DVL1 SIRT6 SLC30A1 H4C4 RNU6-1248P RNU7-38P IGLV11-55 EPB41 ZSCAN22 SNUPN
NR2C2 ZFTRAF1 C2CD2 RN7SL346P SREBF1 ASAP3 LENEP LINC01089 RHOF SETD1B LINC00243 CREB3L3 POC1B-GALNT4 POC1B POC1B-AS1 ICAM4 KIFC2 ASCC1 SNORD105B KRABD3 ZSWIM8 LINC01358 GALNT4 CEBPB-AS1 CEBPB
JUNB CDC27 PDE6A MIR6749 DBP THUMPD1 IGLV10-54 LINC01841 TRIM63 CATSPERZ FRMD8 RN7SL215P RIPOR3 KIAA0513 SERTAD1 HIVEP1 VPS11 ZP3 ZNF213 SH3BGRL3 MIR4284 MIR5684 HSH2D SOCS2-AS1 MAPK1
MTFR1L C12orf76 GUCY2EP VEGFA FOSL2 MKLN1 LINC01556 DHX16 TNIK LINC-PINT LY6G6F GALNT5 TMEM114 FGD5-AS1 PRX DRC7 PAK4 HSD17B1 SMIM12 FSCN1 COPS6 RPL29 ATG4D COMMD7 ETS2
MIR4779 EPS8L3 TRIOBP DMTF1 MAP1LC3B2 RN7SL2 TSKU VEGFB POLR3E VIL1 TMEM92-AS1 UBTF ZBTB38 RNU6-147P ATP2A3 PRSS16 ALDH3B1 LINC00501 CTDSP1 MIR26B PRKCD MIR6775 MUC4 SOCS2 ANAPC16
ISG15 CAMK1 H3C4 MIR126 VCL HSPA1B FNDC3B SPEN RPN2 OTUD3 ARL8B DAPP1 MIR25 EPS15 MIR93 MIR106B ZNF668 ELOF1 SAPCD2 ZNF646 ZNF627 NR1D1 OLMALINC SLC45A4 SERINC2
SNORA57 CSKMT ODF1 SHANK1 C11orf98 MVP LINC00837 PLEKHF1 ST6GALNAC6 CNN1 ICAM5 OGG1 E2F3 TBC1D17 GSR ZDHHC7 ERCC1 HES4 PSMD8 BCR EGFL7 P2RX7 RTBDN MIR3692 AFDN
SEMA4B EIF2B3 RNU7-1 PRKACA NOP53 RNVU1-6 TIMM10 MAST1 KDM7A-DT MIR1278 P2RY11 DPF1 C12orf57 TRAPPC9 RNU6-502P KDM7A DCUN1D3 MARK3 ZSCAN30 CSK AFDN-DT LRRC59 CIRBP-AS1 RD3 ERI2
H2AC7 USF2 SNHG32 PNKP ZNF184 ZNF280B RAB3GAP2 RNU6-487P AKT1S1 NLK H2BC7 C3orf18 LINC01271 MYBPC3 MRPL24 TUSC8 LSR NEBL LINC01719 STX1A UQCC3 HINFP IFT122 SDF2L1 ITGB1-DT
MBD4 PLD1 EFCAB12 FADS1 RNU7-23P NEBL-AS1 MARCHF2 RN7SL605P AKNA LINC01273 H2BC6 ZFAT PEDS1 ABHD16A RNU6ATAC18P PEDS1-UBE2V1 CDK9 SLC39A3 ZNF688 ASMTL MIR3960 RNU6-481P RNU1-52P GPR42 PI4K2A
SNORD48 MIR3646 SPDEF CEACAM19 RNU1-84P MROH8 LYRM1 ELN-AS1 RNU1-108P RN7SL371P RNVU1-34 NAV2-AS3 CRYBA4 KCNG1 TONSL TCAP FOXO3 CDH22 ACKR5 AP4M1 C16orf82 ABHD14A-ACY1 AHCYL1 B4GAT1 SLC49A3
MIDN LIN28A EML2 ADGRA2 ZSCAN16-AS1 RN7SL385P JPH2 SLC20A1 DNAJC4 PTPN6 CNGB1 MIR152 GATC TRIAP1 H4C5 SCRT2 VDAC2 MIR3922 MCM7 RNU5B-3P CIBAR2 ELOVL6 EML2-AS1 IFI6 C5AR2
LINC01398 FAM174C MIR3187 NCS1 POP5 BAG2 FOXH1 EPB41L1 LINC01169 CRYBB1 LBHD1 PNMT HSD11B1 RNU7-18P BPI MUC5AC UFC1 MYL12B ZNF3 SLC25A45 RNU6-1183P LIM2 PTPRJ UBXN8 PCBP4
PVR BTN2A2 BCL7B MKNK1-AS1 IL27RA LINC01348 COPZ2 SNORD83B PPM1F RPL27 PLIN3 LINC00877 RGL2 CERS6-AS1 MED8 HEMK1 PCBP1 LINC01517 IGLV6-57 UNC93B1 B3GNT5 CBX8 SZT2 RN7SL842P ALOX12
MIR5689HG MDC1-AS1 SYNGR2 CPZ MIR639 ADCY7 COX6A1 ODAD1 EMP3 KRT19 KRT15 STRN4 PPP1R16A DNAJB1 IRF2BPL MIR148A SACK1A-AS1 NOSTRIN CDC42EP4 NUP43 CIRBP CEACAM16 SEC13 SNX33 MIR330
CACNG8 PCMT1 HDAC6 BLOC1S4 ANO1 MIR770 UAP1L1 SLC3A2 MYO18B SHLD1 SMIM24 EXOSC9 TNRC18 KCNQ4 PTOV1-AS2 MLLT11 SH2D3C SNHG1 SSC4D ARPC4 CCNL1 HPCAL1 LINC01625 GUCA1B MIR4750
IMP3 FKRP USP21 LINC01012 ISCU REXO1 NKAPL SNORD25 RPL18 HECTD3 C6orf136 B4GALT5 ZKSCAN8 RN7SL81P SPHK2 LINC00518 TADA3 ACTR3C SNORA59A MIR6510 ARPC4-TTLL3 SNORD52 LRRC61 DACT3-AS1 SNORD26
DRAM1 PDGFB RHOC TMPRSS4 MIR6834 MIR181C NAA80 UROD SPACDR HYAL3 PHF1 TNFRSF14 EFNA4 DTX1 MIR181D TRPV6 SLC2A12 WDR46 NKAPD1 MIR148B C19orf84 PFDN6 SNORD27 ZNF865 LGR6
PIH1D2 JMJD1C-AS1 SNORD83A RNU6-1205P TRPT1 RNA5SP468 DGCR8 SEMA6B BRMS1 ANKRD40 BAIAP3 VIM TEX9 COQ4 CATIP MIR4646 STRA6 RLN3 SOX12 TRUB2 SLC43A1 NUDT22 LINC01451 MGRN1 CLIP1
LEP EFHB RAB5A SNORD28 MIR6873 KCNC3 HDDC2 TWSG1 LMAN1L TMEM242 UBALD1 SMASR SSBP2 PAX8-AS1 BRPF1 FLNC MIR6808 IRF2BP1 MED13L KLF16 ATP13A2 RIPK1 GBA1 ZNF785 CATIP-AS2
FPGS GAST JAGN1 ADAMTS3 MAGEA10 FIZ1 RNF222 BICDL2 SARAF SMIM35 TNFRSF14-AS1 PTPN7 MYB KIFC1 TEKTIP1 LBP CEL MIR3618 ZBED10P MIR1306 ZNF335 RN7SL197P ARMC7 IFRD2 MIR4487
THAP7-AS1 DACT3 RFT1 SLC25A34-AS1 ZNF487 SART3 THAP7 RNU6ATAC27P HPN KIF21A RNU6-244P VIM-AS1 KSR1 ASPRV1 LGALS8-AS1 SGMS1-AS1 MIR5010 RN7SL649P HIP1 NR1H2 RAB8A CLN8 RYBP FOXA3 RAD21L1
ELOVL5 GAB2 SACK1E RFX7 CDC42BPG SNORD30 P2RX6 YPEL1 LEPROTL1 SGMS1 PRG2 RN7SL836P USP3 TMEM135 ZNF580 ZNF581 MIR4304 RN7SL507P ZBED1 LINC01732 PDCD10 SERTAD3 TECR HSPB1 GDF10
ABHD14A CCDC88B TFR2 CCL26 SERPINI1 TMEM250 NDEL1 ABHD5 DEDD LINC02584 HDGF MAPKAPK2 SKIC8 POU6F1 SRSF9 RNU6-1175P RNU6-242P DYNLL1 PTPN1 ZNF775 ZNF784 AP4B1 SNORD22 DCLRE1B ATP5F1D
LBR LINC01960 PPP1R9B U2SURP RNA5SP44 ZNF524 PPOX ARRDC5 THUMPD2 REPIN1 NUP210 CCDC106 SYMPK DYNLT4 RNVU1-32 EFNA2 NR5A1 UHRF1 SLCO2B1 HEY1
